Neotoma lepida: curated Gene Ontology annotations
Source: UniProt-GOA
Evidence codes: ISS sequence or structural similarity

mitochondrial electron transport, NADH to ubiquinone (biological process, GO:0006120)
- MT-ND3 (NADH-ubiquinone oxidoreductase chain 3): involved in, ISS

extracellular region (cellular component, GO:0005576)
- Apoc2 (Apolipoprotein C-II): located in, ISS
- Apoc1 (Apolipoprotein C-I): located in, ISS

mitochondrial inner membrane (cellular component, GO:0005743)
- MT-ND3: located in, ISS

NADH dehydrogenase (ubiquinone) activity (molecular function, GO:0008137)
- MT-ND3: enables, ISS
